Organism: Homo sapiens
Source: DGIdb

Targets (8):
- CYP1A2 (cytochrome P450 family 1 subfamily A member 2): DTC
- CYP2D6 (cytochrome P450 family 2 subfamily D member 6 (gene/pseudogene)): DTC
- HTR1D (5-hydroxytryptamine receptor 1D): inhibitor; GuideToPharmacology
- HTR1E (5-hydroxytryptamine receptor 1E): agonist; GuideToPharmacology
- HTR2A (5-hydroxytryptamine receptor 2A): agonist; GuideToPharmacology
- HTR2B (5-hydroxytryptamine receptor 2B): agonist; GuideToPharmacology
- HTR2C (5-hydroxytryptamine receptor 2C): agonist; GuideToPharmacology
- THRB (thyroid hormone receptor beta): DTC

Compound: M-CHLOROPHENYLPIPERAZINE
